microRNA set: Foxred2
Species: Mus musculus
Database: miEAA, miRTarBase mature

microRNAs (2):
mmu-miR-15a-5p mmu-miR-425-5p
